Set: traf2
Organism: Homo sapiens
Source: Harmonizome dataset GeneRIF Biological Term Annotations
Set type: biological term
Association: gene-biological term associations from literature-supported statements describing functions of genes
Measurement: association by literature curation
TNF receptor-associated factor 2. The protein encoded by this gene is a member of the TNF receptor associated factor (TRAF) protein family. TRAF proteins associate with, and mediate the signal transduction from members of the TNF receptor superfamily. This protein directly interacts with TNF receptors, and forms a heterodimeric complex with TRAF1. This protein is required for TNF-alpha-mediated activation of MAPK8/JNK and NF-kappaB. The protein complex formed by this protein and TRAF1 interacts with the inhibitor-of-apoptosis proteins (IAPs), and functions as a mediator of the anti-apoptotic signals from TNF receptors. The interaction of this protein with TRADD, a TNF receptor associated apoptotic signal transducer, ensures the recruitment of IAPs for the direct inhibition of caspase activation. BIRC2/c-IAP1, an apoptosis inhibitor possessing ubiquitin ligase activity, can unbiquitinate and induce the degradation of this protein, and thus potentiate TNF-induced apoptosis. Multiple alternatively spliced transcript variants have been found for this gene, but the biological validity of only one transcript has been determined. [provided by RefSeq, Jul 2008] (NCBI Entrez Gene Database, 7186)

Genes (69):
AKT1, APEX1, ARHGEF26, BCL2L1, BIRC2, BIRC3, BRCA1, CASP8, CCND1, CD40, CD40LG, CFLAR, CHUK, COPS5, CYLD, DIABLO, EDARADD, FAS, GSTP1, IFNAR1, IKBKB, IKBKE, IL4, JUN, LTBR,
MALT1, MAP3K1, MAP3K7, MAP3K8, MAP4K5, MAPK14, MAPK8, MIR502, MUL1, NFKB1, PRKN, RELA, RIPK1, RNASET2, RPS3, RPS6KA3, SIVA1, SMURF2, SPHK1, STUB1, TFG, TICAM1, TLR3, TLR4, TMC8,
TNF, TNFRSF12A, TNFRSF18, TNFRSF1B, TNFRSF8, TNFSF4, TP53, TRADD, TRAF1, TRAF2, TRAF3, TRAF4, TRAF5, TRAF6, TXN, USP2, USP4, USP48, ZC3H15
